Organism: Homo sapiens
Source: miEAA, GO Annotations indirect mature

microRNAs (119):
hsa-let-7a-5p, hsa-miR-1178-5p, hsa-miR-1203, hsa-miR-1231, hsa-miR-125b-5p, hsa-miR-1262, hsa-miR-1292-5p, hsa-miR-1307-3p, hsa-miR-135a-5p, hsa-miR-135b-5p, hsa-miR-146a-5p, hsa-miR-155-5p, hsa-miR-16-5p, hsa-miR-1827, hsa-miR-185-3p, hsa-miR-18a-3p, hsa-miR-1908-5p, hsa-miR-192-5p, hsa-miR-196a-5p, hsa-miR-200b-3p, hsa-miR-200c-3p, hsa-miR-215-5p, hsa-miR-218-5p, hsa-miR-2682-5p, hsa-miR-26b-5p,
hsa-miR-27b-3p, hsa-miR-296-3p, hsa-miR-31-5p, hsa-miR-3120-5p, hsa-miR-3138, hsa-miR-3191-5p, hsa-miR-324-5p, hsa-miR-342-5p, hsa-miR-34b-5p, hsa-miR-3664-5p, hsa-miR-3677-5p, hsa-miR-374c-5p, hsa-miR-3960, hsa-miR-3977, hsa-miR-3978, hsa-miR-4288, hsa-miR-429, hsa-miR-4290, hsa-miR-4294, hsa-miR-4311, hsa-miR-4433b-3p, hsa-miR-4467, hsa-miR-4471, hsa-miR-449c-5p, hsa-miR-452-5p,
hsa-miR-4632-3p, hsa-miR-4638-5p, hsa-miR-4643, hsa-miR-4651, hsa-miR-4655-5p, hsa-miR-4664-5p, hsa-miR-4666b, hsa-miR-4676-3p, hsa-miR-4677-3p, hsa-miR-4679, hsa-miR-4680-5p, hsa-miR-4701-3p, hsa-miR-4707-3p, hsa-miR-4709-3p, hsa-miR-4758-3p, hsa-miR-4767, hsa-miR-4768-5p, hsa-miR-4800-5p, hsa-miR-5008-3p, hsa-miR-5090, hsa-miR-548au-3p, hsa-miR-5681a, hsa-miR-5699-5p, hsa-miR-604, hsa-miR-608,
hsa-miR-632, hsa-miR-636, hsa-miR-642a-5p, hsa-miR-654-3p, hsa-miR-655-3p, hsa-miR-663a, hsa-miR-663b, hsa-miR-6736-5p, hsa-miR-6737-3p, hsa-miR-6737-5p, hsa-miR-6747-5p, hsa-miR-6748-5p, hsa-miR-6756-5p, hsa-miR-6758-5p, hsa-miR-6766-5p, hsa-miR-6769a-5p, hsa-miR-6769b-5p, hsa-miR-6770-3p, hsa-miR-6775-5p, hsa-miR-6787-5p, hsa-miR-6793-3p, hsa-miR-6809-3p, hsa-miR-6812-5p, hsa-miR-6815-3p, hsa-miR-6816-3p,
hsa-miR-6819-5p, hsa-miR-6820-5p, hsa-miR-6829-5p, hsa-miR-6833-3p, hsa-miR-6856-5p, hsa-miR-6882-3p, hsa-miR-6888-3p, hsa-miR-6889-3p, hsa-miR-6890-5p, hsa-miR-6894-3p, hsa-miR-7108-3p, hsa-miR-7114-5p, hsa-miR-7157-3p, hsa-miR-744-5p, hsa-miR-8059, hsa-miR-8072, hsa-miR-8084, hsa-miR-8485, hsa-miR-892c-3p

microRNA set: vitamin D metabolic process (GO:0042359)
